Organism: Homo sapiens
Source: MSigDB 2026.2.Hs, Human Phenotype Ontology

Members (7):
- LRP5 (LDL receptor related protein 5)
- FZD4 (frizzled class receptor 4)
- POT1 (protection of telomeres 1)
- ZNF408 (zinc finger protein 408)
- TREX1 (three prime repair exonuclease 1)
- TSPAN12 (tetraspanin 12)
- NDP (norrin cystine knot growth factor NDP)

Set: HP_RETINAL_EXUDATE
Retinal exudate. Yellow-white intraretinal deposits in the retina typically associated with damaged inner blood-retina barrier and exudation of serous fluid and lipids from the retinal microvasculature. [https://orcid.org/0000-0002-0736-9199]
Exact source: HP:0001147
